Curated Gene Ontology annotations of one organism
Evidence codes: ISS sequence or structural similarity

plasma membrane (cellular component, GO:0005886)
- MSP2 (Merozoite surface protein 2): located in, ISS

Organism: Plasmodium falciparum IMR143
